hsa-miR-4525
Homo sapiens, Harmonizome dataset TargetScan Predicted Nonconserved microRNA Targets

Link: http://www.targetscan.org/cgi-bin/targetscan/vert_70/targetscan.cgi?mirg=hsa-miR-4525
Set type: microRNA
Association: target gene-microRNA associations predicted using nonconserved miRNA seed sequences
Measurement: association by computational motif search

Genes (579):
PTPRR, NUDT15, MMP13, BHLHE41, NAPG, CFAP418, SPIB, FUCA2, NOTCH4, TYK2, FNDC7, ZNF823, ASB11, SPA17, G6PC2, PSENEN, NABP1, EFHD1, MFAP4, COPG1, ZKSCAN8, HSD11B2, LEMD1, MTHFSD, S100G,
ARHGEF10, EHBP1, CBLN1, DYNC1LI2, CEBPG, STIM2, PIPOX, IGFL3, RNLS, PPT2, ELOA, KDELR3, HAL, UPP2, MSS51, RPAP3, FILIP1L, KRT222, EFCAB13, NUP98, MYCBP2, ANTXR1, MAFIP, NAB2, HMGN5,
ASS1, ZNF268, CUX1, PRKCSH, FNDC9, TP53AIP1, ZNF20, FAM216B, ZNF26, NVL, KRABD4, TMEM151A, SIRT2, NKAPD1, CLDN2, TEKT4P2, USP4, WHRN, PRKCA, PDE4D, RAB11FIP5, APOBEC3C, HOXC10, ZNF322, RNASE13,
TRIL, PNOC, ADAP2, UBL5, RTN4RL1, CCDC13, LY6G6C, RBM41, CYP27B1, STPG3, RFX4, NOS2, MTHFD2L, IRAK1, PCYOX1L, IL11RA, CHRNA3, TACR1, CFAP263, LIN37, HTR3A, TRIM32, ABHD6, GNG7, NCAN,
TAB1, SACK1A, NAV2, FAM234B, TSPYL2, SEC22C, TDRKH, LRRC1, MANBAL, DSCAML1, FAT2, OR51E1, DDX51, CX3CR1, CALU, CLEC4D, NUPR1, SF3A3, ACBD7, ACTB, FXYD7, PRR12, GNG2, FHIT, NTRK1,
VPS37B, GUCA1B, MAST3, TMEM105, CATSPER2, TMEM95, CABP5, KRTAP10-5, FUZ, KLF14, SAMHD1, ATXN1L, SPTSSA, TRPC5OS, ISY1, CIAO3, KDM8, COQ7, TMEM138, KANSL1L, SGF29, SLC35E2B, LRRK1, KMT2D, TMPRSS4,
TRAPPC9, RGL3, FCMR, WDR59, ZBTB7B, TSKU, HAS3, PECR, NR3C2, SYN2, SLC35F2, CDK18, OPA3, B4GALNT3, KRT81, ENTPD2, PDZD4, TRIM29, PRPH2, PNMA8B, FAM117A, NFASC, AFF2, FZD1, EML3,
BCL7B, IFRD1, CLEC12B, CACNA1C, TMCC1, TADA3, RPS24, SLC35A4, TRAPPC11, LZTS3, ACSF2, ZNF592, DOK1, SLC26A9, KLK15, STRIP1, STEAP1B, ZNF282, CRTC2, KCNH8, REM1, NME4, RNF141, SLC25A29, ZBTB33,
TXNDC5, SLC25A23, GMEB2, STC1, IFIT2, ENTREP2, MMP24, EFNA4, NOL4, SAXO4, P2RY2, REEP6, CLPB, PPP1R13L, TRIM28, PAPOLG, KANK2, MIEF2, APOBEC3F, POGZ, ATP5IF1, ALDH5A1, CHST14, APOC2, POLR2F,
PSMB11, SYT7, NEURL1B, HSF2BP, ZNF512B, ZSWIM5, MMP2, TSPOAP1, PLPP5, SLC4A4, ARPP19, OGDHL, HSDL2, PLCB3, MYO15A, ZSCAN1, ACTMAP, C19orf48P, WNT7B, PLBD2, SPOCK2, MAGI1, GPKOW, LY6E, ATG7,
SBF1, RGS11, PTMS, PALS1, CLEC14A, GJC3, KBTBD13, BEND7, OSER1, HAP1, PAX5, C1orf115, KCTD2, TMC5, EMILIN1, OSBPL3, FKBP3, EFNB1, LTBP2, STX5, CCDC61, SLC27A4, BCAT1, MTG2, MMRN2,
ORAI2, MAP1A, ANKRD36B, SPEN, TRIM3, OSBPL7, GLYR1, MKX, IFFO2, STMN2, SCN4B, ANTXR2, NKIRAS2, HK2, SPATA12, DCAF4L2, ZDHHC3, TP53I11, ALDH7A1, CNTNAP1, SMARCAD1, COL23A1, PGGHG, CCDC88B, WDPCP,
DTX3, MORC1, SLC13A5, ODAD1, C1QTNF1, SPRN, RLBP1, E2F4, TBX6, TMEM80, BAIAP2, GCSAML, TMEM201, NXT2, CENPP, GUCD1, SLC7A8, CTIF, GREM2, MYO1A, ARL5B, CCT5, PRKAG1, STMN3, CYTH4,
STS, MND1, USP38, LGALS9C, PCDHB11, AK3, MGP, PEX10, VIPR2, ZNF619, ABHD4, PPP2R5A, HOMER3, GTF3C1, MARCHF9, MASP1, ADAMTS9, CLSTN2, ANKRD28, VANGL1, EDN1, MAN1A1, ZBTB6, SENP6, BET1L,
PRKACA, RHOC, TBC1D7, SELENON, ARHGAP45, SEMA6A, LSM10, ATP6V1B2, ZFP36L2, SLC2A12, SEPTIN6, PCDHB13, SOX4, SERPINA1, AFDN, METTL9, LAT, RNF157, ZNF229, CD1A, DPP10, NXPH4, IL6ST, KIAA1210, CACNA1I,
RPAIN, NEGR1, KLHL40, RAD50, DCLK1, ZNF385C, CDR2L, ANKRD13B, ATF7, LRRC15, HRH1, CENPO, PHYH, AEN, CAP2, FBN1, SLC25A43, FRMD8, MRGPRX2, SLC10A2, PABPC4, MYL12A, WDR72, GHRH, FGF12,
TUBAL3, RABGGTB, LRP12, SLC25A15, TXK, IRX5, C6orf141, MYH10, WDHD1, GRK3, PPIF, ELOVL2, TLNRD1, UFL1, HTRA2, SYNGAP1, ABLIM2, VPS13A, VDAC2, SDCBP2, RUNX3, TLCD3B, CRYBB1, FAM217A, ZNF629,
AKNAD1, STRN4, P2RX6, LRRC28, CDK19, KCNE1, DSG3, SPRR1B, GIMAP1, LITAF, MYCT1, NALF2, ARSB, HAUS6, CCDC148, ZSCAN5B, HEATR3, SLC5A8, DUSP16, STX8, RNF216, FAM50B, CASP10, RERG, SGSM1,
BMAL1, KASH5, TUBA8, JAZF1, MRPS27, TMEM250, PPM1E, RAB33B, SPTAN1, SNU13, AKT2, PNMA1, SPIDR, RCN1, NTN5, CHUK, USP35, HMGB3, PAX7, C10orf53, SHROOM1, TADA1, F2RL1, UPK2, EXOSC3,
ZNF32, PODNL1, CBR4, RNF10, GNB4, ABCA1, CLDN1, FAM81A, ZFC3H1, COL19A1, FAM153CP, ZC4H2, EXOG, GTPBP10, PPM1L, ELOB, UHRF1, C12orf75, TM6SF2, LRFN1, CADM2, C8orf33, DGKG, OTOR, KRT23,
SIAH1, GAD2, HNRNPAB, ADRA1A, SSR1, TTC39B, FBXO43, LURAP1, NKAPL, C2CD5, ADM2, IGF2BP3, TMEM217, ENY2, PPP1R3C, CRISP2, NOL12, TM9SF2, ZKSCAN3, THEM4, CAAP1, CPSF7, ENDOU, PLXNC1, NAPEPLD,
IGF1, AFTPH, CCR2, LOC100132146, LDLRAD2, FUNDC2, PCSK6, WASHC4, FSTL1, STRA6, PRPF38B, PLD6, CPLX3, HMX2, FOXA1, NIBAN2, SPICE1, FBXO11, EOLA1, PTHLH, RPP25, MPZ, TNFAIP2, OBP2A, OBP2B,
ACTC1, EI24, IL2RB, CNOT1, SMAD9, LOC100505549, SENP5, TM2D2, CA13, ABCC6, AFF1, RBMS2, P2RX7, RNF169, EHD1, PVALB, CD40LG, FAM153A, FOXC1, NBN, ZNF444, UPF2, PRIM2, FIBIN, HOXB5,
WIPI1, SPARC, SLC16A11, KLHL28
